Organism: Mus musculus
Source: Mouse Genome Informatics, Mammalian Phenotype annotations of single-gene genotypes

Genes whose perturbation gives this phenotype (4):
- Bicc1 (BicC family RNA binding protein 1): Bicc1<tm1Bdc>/Bicc1<tm1Bdc> PMID:19666828
- Foxj1 (forkhead box J1): Foxj1<tm1Slb>/Foxj1<tm1Slb> PMID:22357932
- Invs (inversin): Invs<inv>/Invs<inv> PMID:10549278
- Noto (notochord homeobox): Noto<tm1Gos>/Noto<tm1Gos> PMID:22357932; Noto<tm2.1(Foxj1)Gos>/Noto<tm2.1(Foxj1)Gos> PMID:22357932

Phenotype: abnormal embryonic cilium location or orientation
embryonic cilia are displaced from the normal position and/or do not orient in a typical pattern
Identifier: MP:0012027
Parent terms: is a abnormal motile primary cilium morphology
